# negative regulation of cellular response to transforming growth factor beta stimulus

Organism: Macaca mulatta
Source: Gene Ontology annotations
Aspect: biological process
Evidence codes: IEA electronic annotation

Any process that stops, prevents or reduces the frequency, rate or extent of cellular response to transforming growth factor beta stimulus.

Genes annotated directly (2):
- DLX1 (distal-less homeobox 1): involved in, IEA
- IL4 (interleukin 4): involved in, IEA

Identifier: GO:1903845
Synonyms: down regulation of cellular response to TGF-beta stimulus; down regulation of cellular response to TGFbeta stimulus; down regulation of cellular response to transforming growth factor beta stimulus; down-regulation of cellular response to TGF-beta stimulus; down-regulation of cellular response to TGFbeta stimulus; down-regulation of cellular response to transforming growth factor beta stimulus
Parent terms: is a negative regulation of cellular response to growth factor stimulus; is a regulation of cellular response to transforming growth factor beta stimulus
Regulates: negatively regulates cellular response to transforming growth factor beta stimulus
